Organism: Rattus norvegicus
Source: Gene Ontology annotations
Aspect: molecular function
Evidence codes: IBA biological aspect of ancestor; IEA electronic annotation; ISO sequence orthology; ISS sequence or structural similarity

Genes annotated directly (1):
- Usb1 (U6 snRNA biogenesis phosphodiesterase 1): enables, ISS; IBA; IEA; ISO

GO term: poly(U)-specific exoribonuclease activity, producing 3' uridine cyclic phosphate ends
Catalysis of the reaction: a 3'-end uridylyl-uridine-RNA = a 3'-end 2',3'-cyclophospho-uridine-RNA + uridine.
Identifier: GO:1990838
Parent terms: is a 3'-5'-RNA exonuclease activity
